PMC3258128-supp Gkr715 nar-02838-a-2010-File008.pdf-3-RORA RORA
Homo sapiens, Enrichr library Rummagene transcription factors

Study: PMC3258128
Set type: gene sets mined from supplementary tables of open-access papers
Resource: https://rummagene.com/

Genes (39):
- ANKRD13D (ankyrin repeat domain 13D)
- ARHGAP21 (Rho GTPase activating protein 21)
- BCL7A (BAF chromatin remodeling complex subunit BCL7A)
- BLTP1 (bridge-like lipid transfer protein family member 1)
- BRD8 (bromodomain containing 8)
- CALD1 (caldesmon 1)
- CARD9 (caspase recruitment domain family member 9)
- DDX50 (DExD-box helicase 50)
- DOCK5 (dedicator of cytokinesis 5)
- FDFT1 (farnesyl-diphosphate farnesyltransferase 1)
- FGFR1OP2 (FGFR1 oncogene partner 2)
- FOXP2 (forkhead box P2)
- GPM6B (glycoprotein M6B)
- IFFO1 (intermediate filament family orphan 1)
- LPP (LIM domain containing preferred translocation partner in lipoma)
- MCTP2 (multiple C2 and transmembrane domain containing 2)
- MDN1 (midasin AAA ATPase 1)
- NDUFA5 (NADH:ubiquinone oxidoreductase subunit A5)
- OFD1 (OFD1 centriole and centriolar satellite protein)
- OSCAR (osteoclast associated Ig-like receptor)
- OTUB2 (OTU deubiquitinase, ubiquitin aldehyde binding 2)
- PAPPA (pappalysin 1)
- PATL1 (PAT1 homolog 1, processing body mRNA decay factor)
- PGAP1 (post-GPI attachment to proteins inositol deacylase 1)
- PHF11 (PHD finger protein 11)
- PHF20 (PHD finger protein 20)
- PRKD3 (protein kinase D3)
- RAF1 (Raf-1 proto-oncogene, serine/threonine kinase)
- RASEF (RAS and EF-hand domain containing)
- SATB2 (SATB homeobox 2)
- SCFD1 (sec1 family domain containing 1)
- SEMA4D (semaphorin 4D)
- SPG7 (SPG7 matrix AAA peptidase subunit, paraplegin)
- TAF9B (TATA-box binding protein associated factor 9b)
- TASOR2 (transcription activation suppressor family member 2)
- TMEM144 (transmembrane protein 144)
- TMEM44 (transmembrane protein 44)
- USP34 (ubiquitin specific peptidase 34)
- VPS13B (vacuolar protein sorting 13 homolog B)
